GO term: RNA polymerase II C-terminal domain binding
Species: Candida albicans SC5314
Database: Gene Ontology annotations
Description: Binding to the C-terminal domain (CTD) of the largest subunit of RNA polymerase II. The CTD is comprised of repeats of a heptapeptide with the consensus sequence YSPTSPS. The number of repeats varies with the species and a minimum number of repeats is required for RNAP II function.
Identifier: GO:0099122
Synonyms: RNAP II C-terminal binding
Parent terms: is a RNA polymerase II complex binding
Child terms with annotated genes: RNA polymerase II C-terminal domain phosphoserine binding (2)
Aspect: molecular function
Evidence codes: IEA electronic annotation

Genes annotated directly (3):
- CAALFM_C500790CA (Nrd1 complex RNA-binding subunit): enables, IEA
- CAALFM_CR10730CA (uncharacterized protein): enables, IEA
- CGT1 (mRNA guanylyltransferase): enables, IEA

Further genes annotated to more specific terms (2):
CAALFM_C700070CA, RTF1
